Organism: Homo sapiens
Source: TFLink, small- and large-scale evidence (part 3 of 3)

Targets, continued:
RBMS2, RBMX, RBMX2, RBPJL, RBPMS, RBSN, RBX1, RC3H1, RC3H2, RCAN1, RCAN2, RCBTB1, RCC2, RCCD1, RCHY1, RCL1, RCN2, RCOR1, RCOR3, RD3, RDH10, RDH11, RDH14, RDX, RECQL,
RECQL5, REEP3, REEP4, REEP6, REL, RELA, RELB, RELL1, RELL2, RELT, REPIN1, REPS1, REPS2, RER1, RERE, RESF1, RETREG1, REV1, REV3L, REXO1, REXO2, REXO4, REXO5, RFC1, RFC2,
RFC3, RFESD, RFFL, RFK, RFLNA, RFLNB, RFNG, RFT1, RFWD3, RFX2, RFX3, RFX7, RFX8, RFXANK, RFXAP, RGL1, RGMB, RGP1, RGS10, RGS16, RGS2, RGS5, RGS6, RGS7BP, RGS9,
RGS9BP, RHBDD3, RHBDF1, RHBDL1, RHCE, RHEB, RHEBL1, RHOB, RHOBTB1, RHOBTB2, RHOBTB3, RHOC, RHOD, RHOF, RHOG, RHOT1, RHOT2, RHPN1, RHPN2, RIBC1, RIBC2, RIC1, RIC8A, RIC8B, RICTOR,
RIDA, RIF1, RIGI, RILPL1, RILPL2, RIMKLB, RIMOC1, RIMS2, RIMS4, RINT1, RIOK1, RIOK2, RIOX1, RIOX2, RIPK1, RIPK2, RIT1, RITA1, RLF, RMC1, RMDN1, RMI1, RMND1, RMND5B, RNASE11,
RNASE4, RNASEH1, RNASEH2A, RNASEK-C17orf49, RNF103, RNF11, RNF113A, RNF114, RNF115, RNF121, RNF122, RNF123, RNF125, RNF126, RNF13, RNF130, RNF138, RNF139, RNF141, RNF144B, RNF145, RNF149, RNF151, RNF166, RNF167,
RNF168, RNF169, RNF185, RNF187, RNF19A, RNF19B, RNF2, RNF207, RNF212, RNF213, RNF214, RNF217, RNF220, RNF223, RNF225, RNF227, RNF24, RNF34, RNF38, RNF40, RNF41, RNF43, RNF7, RNF8, RNFT1,
RNFT2, RNGTT, RNMT, RNPS1, RO60, ROCK1, ROMO1, ROPN1L, ROR1, RP2, RP9, RPA1, RPA3, RPAIN, RPAP1, RPAP2, RPAP3, RPE, RPF1, RPF2, RPGR, RPGRIP1L, RPIA, RPL10A, RPL11,
RPL12, RPL13, RPL14, RPL17, RPL17-C18orf32, RPL18, RPL18A, RPL19, RPL21, RPL23, RPL23A, RPL24, RPL26, RPL26L1, RPL27, RPL28, RPL29, RPL32, RPL34, RPL35, RPL35A, RPL36A-HNRNPH2, RPL36AL, RPL37, RPL38,
RPL39, RPL39L, RPL3L, RPL41, RPL5, RPL6, RPL7A, RPL7L1, RPL8, RPL9, RPLP0, RPLP1, RPN1, RPP14, RPP25, RPP38, RPP40, RPRD1A, RPRD1B, RPRM, RPS10, RPS10-NUDT3, RPS12, RPS13, RPS14,
RPS15, RPS15A, RPS16, RPS19BP1, RPS2, RPS20, RPS21, RPS23, RPS25, RPS27, RPS29, RPS3, RPS3A, RPS4X, RPS6, RPS6KA1, RPS6KA4, RPS6KA5, RPS6KB1, RPS6KB2, RPS6KC1, RPS7, RPSA, RPTOR, RPUSD2,
RPUSD4, RRAGA, RRAGB, RRAGC, RRAS, RRBP1, RRM1, RRM2, RRM2B, RRP1, RRP12, RRP15, RRP1B, RRP36, RRP7A, RRP8, RRP9, RRS1, RSAD1, RSBN1, RSBN1L, RSF1, RSL1D1, RSL24D1, RSPH1,
RSPH3, RSPH6A, RSPO2, RSRC2, RSRP1, RTCA, RTCB, RTEL1-TNFRSF6B, RTF2, RTKN, RTKN2, RTL10, RTL8A, RTL8B, RTL8C, RTN2, RTN3, RTN4IP1, RTRAF, RTTN, RUBCN, RUFY2, RUNDC1, RUSC1, RUSC2,
RUVBL1, RUVBL2, RWDD1, RWDD2A, RWDD2B, RWDD3, RWDD4, RXFP4, RYBP, RYK, RYR3, S100A1, S100A11, S100A14, S100A2, S100A9, SAAL1, SACK1D, SACK1G, SACM1L, SAE1, SAFB, SAMD10, SAMD11, SAMD13,
SAMD15, SAMD4A, SAMD4B, SAMHD1, SAMM50, SAMTOR, SANBR, SAP18, SAP30BP, SAP30L, SAR1A, SAR1B, SARAF, SARNP, SARS1, SARS2, SART1, SART3, SASS6, SAT1, SAT2, SAV1, SAXO1, SAXO2, SAXO6,
SAYSD1, SBDS, SBF1, SBF2, SBK3, SBNO1, SCAF1, SCAF4, SCAF8, SCAI, SCAMP1, SCAMP2, SCAMP5, SCAPER, SCARA5, SCD, SCFD1, SCGB2B2, SCIN, SCLT1, SCLY, SCMH1, SCML1, SCML2, SCN1B,
SCO2, SCOC, SCPEP1, SCRN2, SCRN3, SCRT1, SCUBE2, SCYL1, SDAD1, SDC4, SDE2, SDF2, SDF2L1, SDF4, SDHA, SDHAF1, SDHAF2, SDHAF4, SDHB, SDHC, SDHD, SDK1, SDR39U1, SDR42E1, SEC13,
SEC14L4, SEC14L5, SEC16A, SEC16B, SEC22A, SEC22B, SEC23IP, SEC24A, SEC24B, SEC24C, SEC61A2, SEC61B, SEC62, SEC63, SECISBP2, SECISBP2L, SECTM1, SEL1L, SELENOF, SELENOH, SELENOK, SELENOP, SELENOS, SELL, SEM1,
SEMA3G, SEMA4D, SEMA4F, SEMA4G, SEMA6A, SEMA7A, SENP1, SENP3, SENP3-EIF4A1, SENP5, SENP7, SEPHS1, SEPSECS, SEPTIN10, SEPTIN2, SEPTIN7, SEPTIN8, SERAC1, SERBP1, SERF2, SERGEF, SERINC1, SERINC3, SERINC4, SERINC5,
SERP1, SERPINB1, SERPINB9, SERPIND1, SERPINE1, SERPINE2, SERPINH1, SERPINI1, SERTAD1, SERTAD2, SESN1, SESN2, SESN3, SETD1A, SETD1B, SETD2, SETD3, SETD5, SETD6, SETD7, SETD9, SETDB1, SETDB2, SETMAR, SETX,
SEZ6L2, SF1, SF3A1, SF3A2, SF3B1, SF3B3, SF3B5, SF3B6, SFMBT1, SFN, SFPQ, SFR1, SFSWAP, SFT2D1, SFT2D2, SFT2D3, SFXN2, SFXN4, SGF29, SGK3, SGMS2, SGO1, SGO2, SGPL1, SGPP1,
SGPP2, SGSM1, SGSM2, SGSM3, SH2B1, SH2B3, SH2D2A, SH2D3A, SH2D4B, SH2D5, SH2D7, SH3BGR, SH3D19, SH3GL1, SH3GLB1, SH3GLB2, SH3KBP1, SH3RF1, SH3RF2, SH3RF3, SHB, SHC1, SHC2, SHC3, SHF,
SHFL, SHISA5, SHLD1, SHLD3, SHMT1, SHOC1, SHOC2, SHPK, SIAH2, SIGMAR1, SIK2, SIK3, SIKE1, SIL1, SIM2, SIN3B, SIPA1, SIPA1L1, SIPA1L3, SIRT1, SIRT2, SIRT3, SIRT5, SIRT6, SIVA1,
SIX4, SIX5, SKA3, SKI, SKIC3, SKIC8, SKIL, SKP1, SKP2, SLBP, SLC12A2, SLC12A6, SLC12A9, SLC15A4, SLC16A13, SLC16A3, SLC16A6, SLC17A5, SLC17A8, SLC18B1, SLC19A2, SLC1A5, SLC20A1, SLC20A2, SLC22A11,
SLC22A13, SLC22A15, SLC22A23, SLC22A4, SLC22A5, SLC24A1, SLC25A10, SLC25A12, SLC25A14, SLC25A15, SLC25A16, SLC25A19, SLC25A20, SLC25A23, SLC25A25, SLC25A27, SLC25A28, SLC25A3, SLC25A32, SLC25A33, SLC25A35, SLC25A36, SLC25A37, SLC25A38, SLC25A39,
SLC25A4, SLC25A40, SLC25A42, SLC25A44, SLC25A51, SLC25A53, SLC26A11, SLC26A2, SLC26A5, SLC26A6, SLC27A2, SLC27A4, SLC27A5, SLC29A3, SLC2A13, SLC2A2, SLC2A4, SLC2A6, SLC30A1, SLC30A4, SLC30A6, SLC30A7, SLC30A9, SLC31A1, SLC33A1,
SLC33A2, SLC35A2, SLC35A5, SLC35B3, SLC35D1, SLC35D2, SLC35D4, SLC35E1, SLC35E2B, SLC35E3, SLC35F3, SLC35F4, SLC35F5, SLC35F6, SLC35G1, SLC35G2, SLC35H1, SLC36A4, SLC37A1, SLC37A2, SLC38A12, SLC38A6, SLC39A14, SLC39A3, SLC39A6,
SLC3A2, SLC41A1, SLC41A2, SLC44A1, SLC44A3, SLC45A4, SLC49A4, SLC4A10, SLC4A7, SLC50A1, SLC51B, SLC5A1, SLC5A3, SLC5A5, SLC5A7, SLC60A2, SLC66A1, SLC66A2, SLC66A3, SLC67A2, SLC6A6, SLC71A1, SLC71A2, SLC75A1, SLC7A11,
SLC7A2, SLC7A5, SLC7A6, SLC7A6OS, SLC7A7, SLC7A9, SLC9A6, SLC9A8, SLC9B1, SLC9C2, SLC9D1, SLCO2B1, SLCO3A1, SLCO4A1, SLF1, SLFN11, SLFN12L, SLFN5, SLIRP, SLIRP-OT1, SLITRK5, SLK, SLPI, SLTM, SLU7,
SLX4, SLX4IP, SLX9, SMAD2, SMAD5, SMAD6, SMAD7, SMAP1, SMARCA4, SMARCA5, SMARCC1, SMARCC2, SMARCD2, SMC1A, SMC1B, SMC2, SMC3, SMC5, SMCHD1, SMCR8, SMG1, SMG5, SMG6, SMG7, SMG9,
SMIM12, SMIM13, SMIM14, SMIM15, SMIM26, SMIM7, SMIM8, SMNDC1, SMPD1, SMPD2, SMPD3, SMPDL3B, SMS, SMU1, SMURF1, SMURF2, SMYD2, SMYD3, SMYD5, SNAI1, SNAI2, SNAI3, SNAP23, SNAP25, SNAP29,
SNAP47, SNAPC1, SNAPC2, SNAPC3, SNAPC4, SNAPC5, SNAPIN, SND1, SNF8, SNRK, SNRNP200, SNRNP40, SNRNP48, SNRNP70, SNRPA, SNRPA1, SNRPB2, SNRPC, SNRPD1, SNRPD2, SNRPD3, SNRPE, SNRPF, SNRPG, SNTA1,
SNURF, SNW1, SNX1, SNX10, SNX11, SNX13, SNX14, SNX15, SNX17, SNX18, SNX19, SNX2, SNX25, SNX27, SNX29, SNX3, SNX30, SNX33, SNX4, SNX5, SNX6, SNX8, SOAT1, SOAT2, SOBP,
SOCS1, SOCS3, SOCS4, SOD1, SOHLH2, SON, SORBS1, SORCS2, SORD, SORT1, SOS1, SOS2, SOST, SOWAHC, SOX13, SOX21, SOX7, SP1, SP2, SP3, SP4, SP7, SP8, SPA17, SPACA5,
SPACA6, SPACDR, SPAG16, SPAG4, SPAG5, SPAG7, SPAG9, SPAST, SPATA1, SPATA17, SPATA2, SPATA20, SPATA22, SPATA33, SPATA4, SPC24, SPCS2, SPCS3, SPDL1, SPECC1, SPECC1L, SPEF2, SPEN, SPESP1, SPG11,
SPG7, SPICE1, SPIDR, SPIN2B, SPIN4, SPINDOC, SPINK14, SPINK7, SPINT2, SPIRE1, SPIRE2, SPNS3, SPOCD1, SPOPL, SPOUT1, SPPL2A, SPPL2B, SPPL3, SPR, SPRED1, SPRING, SPRY2, SPRYD3, SPRYD4, SPRYD7,
SPSB1, SPSB2, SPTAN1, SPTBN4, SPTLC1, SPTLC2, SPTSSA, SPTY2D1, SQLE, SRBD1, SRC, SRCAP, SRD5A1, SREBF2, SREK1IP1, SRF, SRFBP1, SRGAP1, SRGAP3, SRI, SRM, SRP14, SRP68, SRP9, SRPK1,
SRPRA, SRR, SRRD, SRRM2, SRRM3, SRRM5, SRRT, SRSF1, SRSF10, SRSF11, SRSF2, SRSF3, SRSF4, SRSF6, SRSF7, SRSF8, SRSF9, SRXN1, SS18L1, SS18L2, SSB, SSBP4, SSC5D, SSH1, SSH2,
SSH3, SSNA1, SSR2, SSR3, SSRP1, SSU72, SSX2IP, ST13, ST20, ST3GAL1, ST3GAL2, ST3GAL4, ST6GALNAC3, STAC, STAG1, STAM, STAM2, STAMBP, STAP2, STARD3NL, STARD4, STARD7, STAT2, STAT3, STAT5A,
STAT5B, STAU1, STEAP3, STEAP4, STIL, STIM2, STIMATE, STIMATE-MUSTN1, STK10, STK11IP, STK16, STK17A, STK26, STK3, STK31, STK32C, STK36, STK38, STK38L, STK4, STK40, STKLD1, STMN3, STMP1, STN1,
STOM, STOML1, STOML2, STON2, STOX1, STOX2, STPG2, STRADA, STRAP, STRBP, STRIP2, STRN, STRN3, STS, STT3B, STX10, STX11, STX12, STX16, STX16-NPEPL1, STX17, STX1A, STX2, STX5, STX6,
STXBP1, STXBP3, STXBP4, STXBP5, STYK1, STYX, STYXL1, SUCLA2, SUCLG2, SUDS3, SUFU, SUGCT, SUGP1, SUGP2, SUGT1, SULF2, SULT4A1, SULT6B1, SUMF1, SUMO1, SUN1, SUN2, SUOX, SUPT16H, SUPT20H,
SUPT3H, SUPT5H, SUPT6H, SUPT7L, SUPV3L1, SURF2, SURF4, SURF6, SUSD6, SUV39H2, SVBP, SWT1, SYAP1, SYCE2, SYCE3, SYCP2, SYDE2, SYF2, SYMPK, SYN1, SYNC, SYNCRIP, SYNE2, SYNE4, SYNGR1,
SYNGR2, SYNGR4, SYNJ1, SYNJ2, SYNJ2BP, SYNJ2BP-COX16, SYP, SYPL1, SYPL2, SYS1, SYS1-DBNDD2, SYT1, SYT12, SYT17, SYT7, SYTL2, SYVN1, SZRD1, SZT2, TAB1, TACC3, TACO1, TADA1, TADA3, TAF1,
TAF11, TAF12, TAF13, TAF1A, TAF1B, TAF1C, TAF1D, TAF2, TAF3, TAF4, TAF5, TAF5L, TAF6, TAF7, TAF8, TAFAZZIN, TALDO1, TANC1, TANGO6, TAOK1, TAOK2, TAOK3, TARBP1, TARBP2, TARS1,
TARS2, TAS1R1, TAS2R39, TAS2R41, TASOR, TASOR2, TASP1, TATDN3, TAX1BP3, TBC1D10B, TBC1D12, TBC1D13, TBC1D15, TBC1D16, TBC1D2, TBC1D20, TBC1D22A, TBC1D23, TBC1D24, TBC1D2B, TBC1D30, TBC1D4, TBC1D7, TBC1D8, TBC1D8B,
TBC1D9, TBC1D9B, TBCC, TBCD, TBCE, TBCEL, TBK1, TBL1X, TBL3, TBP, TBX10, TBX3, TBX6, TCAIM, TCEA1, TCEAL9, TCEANC, TCEANC2, TCERG1, TCF12, TCF20, TCF25, TCF3, TCF7L2, TCHP,
TCIRG1, TCP1, TCP11, TCP11L1, TCTA, TCTN1, TCTN3, TDG, TDP1, TDP2, TDRD10, TDRD3, TDRD7, TEAD1, TEAD3, TEAD4, TECPR1, TECPR2, TEDC1, TEDC2, TEF, TEKT1, TEKTIP1, TELO2, TEN1,
TENT4A, TENT4B, TENT5A, TEP1, TEPSIN, TERF2, TERF2IP, TES, TESC, TESK1, TESK2, TESMIN, TEX10, TEX12, TEX14, TEX2, TEX22, TEX261, TEX30, TEX36, TEX38, TEX44, TEX9, TFAP4, TFB2M,
TFCP2, TFDP1, TFDP2, TFE3, TFF1, TFG, TFIP11, TFRC, TGDS, TGFA, TGFB1, TGFB2, TGFBRAP1, TGIF2, TGIF2-RAB5IF, TGM2, THADA, THAP1, THAP10, THAP11, THAP12, THAP3, THAP4, THAP5, THAP7,
THAP9, THBS1, THBS3, THBS4, THEM4, THEM6, THNSL1, THOC1, THOC2, THOC6, THOP1, THRAP3, THRB, THRSP, THSD8, THUMPD2, THYN1, TIA1, TIAL1, TICAM1, TICAM2, TICRR, TIFA, TIGD1, TIGD4,
TIMCC, TIMELESS, TIMM10, TIMM10B, TIMM13, TIMM17A, TIMM21, TIMM29, TIMM44, TIMM8B, TIMM9, TIMMDC1, TIMP1, TIMP2, TIMP3, TINAGL1, TINCR, TINF2, TIPIN, TIPRL, TIRAP, TJAP1, TJP2, TJP3, TK1,
TK2, TKFC, TLCD3A, TLCD3B, TLCD4, TLCD4-RWDD3, TLE1, TLE3, TLE6, TLN1, TLN2, TLNRD1, TLR3, TLR5, TLX3, TM2D1, TM2D2, TM2D3, TM4SF19, TM7SF3, TM9SF1, TMA16, TMA7, TMBIM1, TMBIM4,
TMBIM6, TMC7, TMCC1, TMCC2, TMCO1, TMCO6, TMED1, TMED10, TMED2, TMED3, TMED4, TMED5, TMED7, TMED8, TMED9, TMEFF1, TMEM106A, TMEM106B, TMEM106C, TMEM107, TMEM11, TMEM115, TMEM116, TMEM117, TMEM120A,
TMEM121, TMEM126A, TMEM126B, TMEM127, TMEM128, TMEM131, TMEM131L, TMEM132A, TMEM134, TMEM135, TMEM138, TMEM141, TMEM143, TMEM147, TMEM14A, TMEM14B, TMEM14C, TMEM158, TMEM164, TMEM165, TMEM169, TMEM170B, TMEM175, TMEM179B, TMEM18,
TMEM182, TMEM183A, TMEM184B, TMEM185A, TMEM185B, TMEM186, TMEM187, TMEM200B, TMEM201, TMEM203, TMEM205, TMEM208, TMEM214, TMEM222, TMEM223, TMEM230, TMEM232, TMEM234, TMEM238, TMEM242, TMEM243, TMEM248, TMEM250, TMEM252, TMEM253,
TMEM254, TMEM256, TMEM256-PLSCR3, TMEM258, TMEM259, TMEM26, TMEM263, TMEM266, TMEM267, TMEM268, TMEM273, TMEM33, TMEM35B, TMEM38A, TMEM38B, TMEM39A, TMEM41A, TMEM41B, TMEM42, TMEM43, TMEM44, TMEM45A, TMEM47, TMEM59, TMEM60,
TMEM62, TMEM63A, TMEM65, TMEM68, TMEM69, TMEM70, TMEM71, TMEM79, TMEM87B, TMEM9, TMEM97, TMEM9B, TMF1, TMIE, TMIGD3, TMOD3, TMOD4, TMPO, TMPPE, TMSB10, TMSB4X, TMTC2, TMTC3, TMTC4, TMUB2,
TMX1, TMX2, TNFAIP1, TNFAIP2, TNFAIP8, TNFRSF10A, TNFRSF10B, TNFRSF10D, TNFRSF1A, TNFRSF21, TNFSF12, TNFSF13, TNFSF14, TNFSF9, TNIP1, TNIP2, TNKS, TNKS2, TNNC1, TNNI2, TNNI3K, TNPO3, TNRC6B, TNRC6C, TNS4,
TOB2, TOGARAM1, TOLLIP, TOMM20, TOMM20L, TOMM22, TOMM34, TOMM40, TOMM5, TOMM6, TOMM7, TOMM70, TONSL, TOP1, TOP2A, TOP2B, TOP3A, TOP3B, TOP6BL, TOR1A, TOR1AIP2, TOR1B, TOR2A, TOR4A, TOX,
TP53, TP53BP1, TP53BP2, TP53INP1, TPCN2, TPD52L2, TPGS1, TPGS2, TPH2, TPK1, TPM4, TPMT, TPP2, TPPP, TPRA1, TPRG1L, TPRKB, TPRN, TPST1, TPX2, TRA2A, TRA2B, TRABD2A, TRAC, TRAF1,
TRAF4, TRAF5, TRAF6, TRAF7, TRAFD1, TRAIP, TRAJ4, TRAJ5, TRAK1, TRAK2, TRAM1, TRAM2, TRAP1, TRAPPC10, TRAPPC12, TRAPPC13, TRAPPC14, TRAPPC2, TRAPPC2B, TRAPPC3, TRAPPC4, TRAPPC5, TREH, TREM1, TRERF1,
TRGV1, TRGV11, TRIAP1, TRIB1, TRIM11, TRIM14, TRIM21, TRIM24, TRIM25, TRIM28, TRIM32, TRIM33, TRIM35, TRIM37, TRIM4, TRIM41, TRIM44, TRIM46, TRIM47, TRIM52, TRIM62, TRIM66, TRIM68, TRIM7, TRIO,
TRIOBP, TRIP13, TRIP4, TRIT1, TRMO, TRMT1, TRMT10A, TRMT10B, TRMT10C, TRMT11, TRMT112, TRMT13, TRMT1L, TRMT2A, TRMT2B, TRMT6, TRMT61A, TRMT61B, TRNAU1AP, TRNP1, TRNT1, TROAP, TRPC1, TRPC3, TRPC4AP,
TRPM7, TRPT1, TRPV3, TRUB1, TRUB2, TSC22D2, TSEN15, TSEN2, TSEN54, TSGA10, TSHZ1, TSLIG1, TSLIG2, TSLIG3A, TSLIG3B, TSLIG3C, TSN, TSNARE1, TSNAX, TSNAX-DISC1, TSNAXIP1, TSPAN1, TSPAN10, TSPAN11, TSPAN14,
TSPAN16, TSPAN17, TSPAN3, TSPAN4, TSPAN9, TSPYL1, TSPYL2, TSR1, TSR2, TSR3, TSSC4, TSSK3, TSSK6, TST, TSTD2, TTBK2, TTC1, TTC13, TTC14, TTC17, TTC21A, TTC21B, TTC23, TTC3, TTC31,
TTC32, TTC33, TTC38, TTC39B, TTC39C, TTC4, TTC5, TTC7A, TTC9C, TTF2, TTI1, TTI2, TTL, TTLL1, TTLL12, TTLL13, TTLL4, TTLL7, TTPAL, TTYH2, TUBA1B, TUBA1C, TUBA4A, TUBAL3, TUBB2A,
TUBB4B, TUBD1, TUBE1, TUBG1, TUBG2, TUBGCP3, TUBGCP6, TUFM, TUFT1, TULP3, TUSC2, TUT1, TUT4, TUT7, TWF1, TWF2, TWSG1, TXLNA, TXLNG, TXNDC11, TXNDC12, TXNDC16, TXNDC5, TXNIP, TXNL1,
TXNL4A, TXNRD1, TYK2, TYMP, TYMS, TYSND1, TYW2, TYW3, TYW5, TZMP1, U2AF2, UACA, UAP1, UAP1L1, UBA1, UBA2, UBA52, UBA6, UBAC1, UBAC2, UBALD1, UBALD2, UBAP1, UBAP2, UBASH3A,
UBC, UBE2A, UBE2C, UBE2D1, UBE2D3, UBE2D4, UBE2E2, UBE2F, UBE2F-SCLY, UBE2G1, UBE2J1, UBE2J2, UBE2K, UBE2L5, UBE2L6, UBE2M, UBE2Q1, UBE2Q2, UBE2R2, UBE2S, UBE2T, UBE2V2, UBE2W, UBE2Z, UBE3A,
UBE3B, UBE3D, UBE4A, UBE4B, UBFD1, UBIAD1, UBL4A, UBL5, UBL7, UBLCP1, UBQLN1, UBQLN2, UBQLN4, UBR1, UBR2, UBR3, UBR4, UBR5, UBTD1, UBTD2, UBXN1, UBXN2A, UBXN2B, UBXN7, UCHL3,
UCK1, UCK2, UCKL1, UEVLD, UFD1, UFL1, UFM1, UFSP1, UFSP2, UGCG, UGGT1, UGGT2, UGP2, UGT3A2, UHRF1, UHRF2, UIMC1, ULBP1, ULBP3, ULK1, ULK2, ULK3, UMAD1, UMPS, UNC119B,
UNC13B, UNC13D, UNC45A, UNC50, UNC5B, UNG, UNK, UNKL, UPF1, UPF2, UPF3A, UPF3B, UPP1, UQCC1, UQCC2, UQCC4, UQCC6, UQCR10, UQCR11, UQCRB, UQCRH, UQCRQ, URB1, URB2, URGCP,
URGCP-MRPS24, URM1, UROD, UROS, USF1, USF2, USH2A, USHBP1, USO1, USP1, USP10, USP12, USP13, USP14, USP15, USP16, USP19, USP2, USP21, USP24, USP25, USP27X, USP28, USP3, USP31,
USP33, USP34, USP35, USP37, USP38, USP39, USP40, USP42, USP46, USP48, USP49, USP5, USP53, USP54, USP8, USP9X, USPL1, UTP14A, UTP15, UTP18, UTP20, UTP23, UTP25, UTP3, UTP6,
UVRAG, UVSSA, UXS1, UXT, VAMP2, VAMP3, VAMP4, VAMP8, VANGL1, VAPB, VASH1, VASH2, VAV2, VCF2, VCPIP1, VCPKMT, VDAC2, VDAC3, VEGFA, VEPH1, VEZF1, VEZT, VGF, VHLL, VIPAS39,
VIRMA, VMA12, VMA22, VMAC, VPS11, VPS13B, VPS13C, VPS13D, VPS16, VPS18, VPS25, VPS26B, VPS26C, VPS28, VPS29, VPS33A, VPS33B, VPS35, VPS35L, VPS36, VPS37C, VPS37D, VPS39, VPS45, VPS4A,
VPS4B, VPS50, VPS54, VPS72, VPS8, VPS9D1, VRK3, VRTN, VSIG10, VSIR, VSNL1, VSTM5, VTA1, VTCN1, VTI1A, VTI1B, VWA8, VWDE, WAC, WAPL, WARS2, WAS, WASF1, WASF2, WASHC2A,
WASL, WBP11, WBP4, WDFY1, WDFY2, WDFY3, WDHD1, WDR1, WDR11, WDR12, WDR18, WDR24, WDR25, WDR27, WDR3, WDR31, WDR33, WDR35, WDR37, WDR38, WDR4, WDR43, WDR44, WDR45, WDR47,
WDR48, WDR53, WDR54, WDR55, WDR5B, WDR62, WDR7, WDR70, WDR73, WDR74, WDR75, WDR76, WDR77, WDR82, WDR87, WDR89, WDR90, WDR93, WDSUB1, WDTC1, WEE1, WFDC3, WFIKKN1, WHAMM, WHRN,
WIPF2, WIPI2, WNK1, WNK2, WNT2B, WNT6, WNT7A, WNT9A, WRAP53, WRN, WRNIP1, WSB1, WTIP, WWC1, WWC2, WWC3, WWP1, WWP2, XAB2, XBP1, XKR4, XKR9, XPA, XPC, XPNPEP1,
XPNPEP3, XPO1, XPO4, XPO5, XPO6, XPO7, XPOT, XPR1, XRCC2, XRCC3, XRCC4, XRCC6, XRN1, XRN2, XRRA1, XTBD1, XXYLT1, XYLB, XYLT2, YAE1, YAF2, YAP1, YARS1, YARS2, YBEY,
YBX1, YBX2, YDJC, YEATS2, YEATS4, YIPF2, YIPF3, YIPF4, YIPF5, YIPF7, YJU2, YJU2B, YKT6, YLPM1, YME1L1, YOD1, YPEL5, YRDC, YTHDC2, YTHDF1, YTHDF2, YTHDF3, YWHAG, YWHAQ, YY1,
YY1AP1, ZAR1L, ZBED11, ZBED4, ZBED8, ZBED8L, ZBTB1, ZBTB11, ZBTB17, ZBTB18, ZBTB20, ZBTB21, ZBTB26, ZBTB3, ZBTB32, ZBTB33, ZBTB34, ZBTB35, ZBTB37, ZBTB39, ZBTB4, ZBTB40, ZBTB41, ZBTB43, ZBTB44,
ZBTB47, ZBTB49, ZBTB5, ZBTB6, ZBTB7B, ZBTB8A, ZC2HC1C, ZC3H10, ZC3H11D, ZC3H12A, ZC3H12C, ZC3H13, ZC3H14, ZC3H15, ZC3H18, ZC3H6, ZC3H7A, ZC3H7B, ZC3H8, ZC3HAV1, ZC3HAV1L, ZC3HC1, ZCCHC12, ZCCHC14, ZCCHC17,
ZCCHC2, ZCCHC24, ZCCHC4, ZCCHC7, ZCCHC8, ZCCHC9, ZCRB1, ZCWPW1, ZCWPW2, ZDBF2, ZDHHC11, ZDHHC12, ZDHHC14, ZDHHC16, ZDHHC18, ZDHHC21, ZDHHC23, ZDHHC24, ZDHHC3, ZDHHC4, ZDHHC5, ZDHHC6, ZDHHC7, ZFAND1, ZFAND3,
ZFAND4, ZFAND5, ZFAND6, ZFAT, ZFHX2, ZFP1, ZFP14, ZFP2, ZFP36L2, ZFP62, ZFP69, ZFP69B, ZFP90, ZFP91, ZFP91-CNTF, ZFPL1, ZFPM2, ZFR, ZFTA, ZFYVE1, ZFYVE16, ZFYVE19, ZFYVE21, ZFYVE26, ZFYVE27,
ZFYVE9, ZGPAT, ZGRF1, ZHX1-C8orf76, ZHX2, ZHX3, ZIC2, ZKSCAN1, ZKSCAN2, ZKSCAN3, ZKSCAN4, ZKSCAN8, ZMAT1, ZMAT5, ZMIZ1, ZMPSTE24, ZMYM1, ZMYM4, ZMYM6, ZMYND12, ZMYND19, ZMYND8, ZNF10, ZNF106, ZNF12,
ZNF121, ZNF133, ZNF134, ZNF136, ZNF138, ZNF14, ZNF142, ZNF146, ZNF148, ZNF16, ZNF160, ZNF165, ZNF169, ZNF17, ZNF174, ZNF175, ZNF177, ZNF18, ZNF180, ZNF181, ZNF182, ZNF184, ZNF189, ZNF19, ZNF195,
ZNF2, ZNF20, ZNF202, ZNF205, ZNF207, ZNF212, ZNF213, ZNF217, ZNF221, ZNF226, ZNF227, ZNF230, ZNF233, ZNF234, ZNF235, ZNF239, ZNF248, ZNF25, ZNF250, ZNF253, ZNF254, ZNF26, ZNF260, ZNF263, ZNF264,
ZNF266, ZNF274, ZNF276, ZNF277, ZNF280C, ZNF281, ZNF282, ZNF283, ZNF284, ZNF285, ZNF30, ZNF300, ZNF302, ZNF304, ZNF316, ZNF317, ZNF318, ZNF319, ZNF320, ZNF321P, ZNF322, ZNF324, ZNF324B, ZNF326, ZNF329,
ZNF335, ZNF337, ZNF33A, ZNF33B, ZNF34, ZNF346, ZNF35, ZNF350, ZNF354A, ZNF354C, ZNF362, ZNF367, ZNF37A, ZNF383, ZNF384, ZNF394, ZNF397, ZNF398, ZNF407, ZNF408, ZNF41, ZNF414, ZNF417, ZNF420, ZNF425,
ZNF426, ZNF428, ZNF432, ZNF438, ZNF440, ZNF442, ZNF445, ZNF45, ZNF460, ZNF461, ZNF473, ZNF48, ZNF480, ZNF485, ZNF487, ZNF496, ZNF497, ZNF500, ZNF507, ZNF510, ZNF511-PRAP1, ZNF513, ZNF514, ZNF517, ZNF524,
ZNF525, ZNF526, ZNF527, ZNF530, ZNF543, ZNF550, ZNF552, ZNF554, ZNF555, ZNF557, ZNF558, ZNF561, ZNF562, ZNF563, ZNF565, ZNF567, ZNF57, ZNF571, ZNF576, ZNF579, ZNF580, ZNF581, ZNF584, ZNF585B, ZNF586,
ZNF587B, ZNF589, ZNF592, ZNF593, ZNF594, ZNF598, ZNF599, ZNF605, ZNF607, ZNF609, ZNF616, ZNF619, ZNF620, ZNF621, ZNF622, ZNF624, ZNF627, ZNF628, ZNF630, ZNF638, ZNF639, ZNF646, ZNF649, ZNF652, ZNF654,
ZNF655, ZNF668, ZNF669, ZNF670, ZNF670-ZNF695, ZNF672, ZNF674, ZNF684, ZNF687, ZNF692, ZNF695, ZNF697, ZNF7, ZNF70, ZNF703, ZNF710, ZNF713, ZNF721, ZNF74, ZNF740, ZNF746, ZNF747, ZNF749, ZNF761, ZNF764,
ZNF766, ZNF768, ZNF77, ZNF770, ZNF771, ZNF774, ZNF775, ZNF778, ZNF780A, ZNF780B, ZNF782, ZNF783, ZNF784, ZNF785, ZNF786, ZNF787, ZNF789, ZNF79, ZNF790, ZNF791, ZNF792, ZNF799, ZNF8, ZNF805, ZNF808,
ZNF81, ZNF816, ZNF821, ZNF823, ZNF827, ZNF83, ZNF830, ZNF837, ZNF839, ZNF841, ZNF843, ZNF852, ZNF860, ZNF862, ZNF865, ZNF879, ZNF891, ZNFX1, ZNHIT1, ZNHIT2, ZNHIT6, ZNRD2, ZNRF1, ZNRF3, ZP3,
ZPR1, ZRANB2, ZRANB3, ZRSR2, ZSCAN12, ZSCAN16, ZSCAN21, ZSCAN22, ZSCAN25, ZSCAN29, ZSCAN30, ZSCAN31, ZSCAN32, ZSWIM1, ZSWIM3, ZSWIM4, ZSWIM6, ZSWIM7, ZSWIM8, ZSWIM9, ZUP1, ZW10, ZWILCH, ZWINT, ZXDC,
ZYG11B, ZYX, ZZEF1, ZZZ3

Transcription factor: CDK6 (cyclin dependent kinase 6)
